Organism: Homo sapiens
Source: Harmonizome dataset TISSUES Experimental Tissue Protein Expression Evidence Scores
Set type: tissue
Association: protein-tissue associations by integrating evidence from experimental studies
Measurement: association by data aggregation

Genes (109):
TMSB4XP8 TMSB4X SERPINE2 RTN4 PGAM4 PTX3 RPL39 RPS15A NPM1 RPL41 LDHA RPL36A EEF2 SERPINE1 CCL2 RPL34 RPL32 RPL30 POSTN TGFBI RPL27A PGAM1 EML6 RPLP1 RPLP0
NUP210L CCN2 RPS13 RPS11 RPS16 HSPA8 RPS7 RPS6 RPS5 RPS9 RPS8 RPL28 RPL24 RPL27 RPL23 COL3A1 HSPA5 RPS27A RPS15 RPS19 RPS18 SNX22 VIM COL1A1 RPS26P6
RPL17 RPL11 PLEKHA7 SRPX TPT1 CALM2 RPS28 RPS29 SNX32 CKAP4 OAZ1 RPL8 RPL9 RPL6 RPL4 RPL5 RACK1 RPS23 RPS25 RPS24 ENO1 RPL17P9 RPL18A MGP TIMP1
TUBA1A YBX1 UBA52 COL1A2 RPL37A RPS26 FTH1 S100A11 RHOA RBFOX2 RPL37 P4HB MYL6 LGALS1 FN1 EIF1 RPS3A KIF23 CD63 SPARC EFEMP1 ANXA5 S100A10 B2M IGFBP7
H2AZ1 TMSB10 MYL12A MMP1 FSTL1 UBB UBC ANXA1 MYL6B

Gene list: plumule
The primary bud of a plant embryo usually situated at the apex of the hypocotyl and consisting of leaves and an epicotyl. (BRENDA Tissue and Enzyme Source Ontology, BTO_0001495)
